Ankhd1
Mus musculus, miEAA, miRTarBase mature

microRNAs (2):
- mmu-miR-17-5p
- mmu-miR-26a-5p
